Organism: Homo sapiens
Source: Enrichr
Each entry lists human proteins that interact, or are predicted to interact, with a virus or viral protein.

## Human papillomavirus type 156 late protein L2 (gene: L2)
Genes: YWHAG, YWHAE, YWHAB, YWHAQ, SFN, YWHAZ, YWHAH

## Human papillomavirus type 156 early protein E4 (gene: E4)
Genes: YWHAG, YWHAE, YWHAB, YWHAQ, SFN, YWHAZ, YWHAH

## Human papillomavirus type 16 minor capsid protein L2 (gene: L2)
Genes: YWHAG, YWHAE, YWHAB, YWHAQ, SFN, YWHAZ, YWHAH

## Human papillomavirus type 16 minor capsid protein (gene: L2)
Genes: YWHAG, YWHAE, YWHAB, YWHAQ, SFN, YWHAZ, YWHAH

## Human papillomavirus type 166 E6 (gene: E6)
Genes: SRC, STAT1, BAG3, STAT3, GRB2, ESR1

## Human papillomavirus type 18 L1 protein (gene: L1)
Genes: YWHAG, YWHAE, YWHAB, YWHAQ, SFN, YWHAZ, YWHAH

## Human papillomavirus type 2 E7 protein (gene: E7)
Genes: RB1, RBL1, RBL2, VARS1, BAG3, FN1

## Human papillomavirus type 2 E4 protein (gene: E4)
Genes: YWHAG, YWHAE, YWHAB, YWHAQ, SFN, YWHAZ, YWHAH

## Human papillomavirus type 25 late protein (gene: L2)
Genes: YWHAG, YWHAE, YWHAB, YWHAQ, SFN, YWHAZ, YWHAH

## Human papillomavirus type 27 early protein (gene: E6)
Genes: SRC, STAT1, BAG3, STAT3, GRB2

## Human papillomavirus type 27b E6 protein (gene: E6)
Genes: APP, SRC, STAT1, BAG3, STAT3, RAD23B, GRB2

## Human papillomavirus type 27b E4 protein (gene: E4)
Genes: YWHAG, YWHAE, YWHAB, YWHAQ, SFN, YWHAZ, YWHAH

## Human papillomavirus type 30 late protein (gene: L1)
Genes: YWHAG, YWHAE, YWHAB, YWHAQ, SFN, YWHAZ, YWHAH

## Human papillomavirus type 38b L2 protein (gene: L2)
Genes: YWHAG, YWHAE, YWHAB, YWHAQ, SFN, YWHAZ, YWHAH

## Human papillomavirus type 40 early protein (gene: E6)
Genes: SRC, STAT1, BAG3, STAT3, ATM, GRB2

## Human papillomavirus type 41 hypothetical protein (gene: ORF L2)
Genes: YWHAG, YWHAE, YWHAB, YWHAQ, SFN, YWHAZ, YWHAH

## Human papillomavirus type 43 L2 protein (gene: L2)
Genes: YWHAG, YWHAE, YWHAB, YWHAQ, SFN, YWHAZ, YWHAH

## Human papillomavirus type 48 hypothetical protein (gene: E4)
Genes: YWHAG, YWHAE, YWHAB, YWHAQ, SFN, YWHAZ, YWHAH

## Human papillomavirus type 48 transforming protein E6 (gene: E6)
Genes: SRC, STAT1, BAG3, STAT3, GRB2

## Human papillomavirus type 48 major capsid protein L1 (gene: L1)
Genes: YWHAG, YWHAE, YWHAB, YWHAQ, SFN, YWHAZ, YWHAH

## Human papillomavirus type 49 L2 protein (gene: L2)
Genes: YWHAG, YWHAE, YWHAB, YWHAQ, SFN, YWHAZ, YWHAH

## Human papillomavirus type 49 E6 protein (gene: E6)
Genes: SRC, STAT1, BAG3, STAT3, ARHGEF4, FN1, GRB2

## Human papillomavirus type 50 transforming protein E6 (gene: E6)
Genes: SRC, STAT1, BAG3, STAT3, BRCA1, GRB2

## Human papillomavirus type 50 major capsid protein L1 (gene: L1)
Genes: YWHAG, YWHAE, YWHAB, YWHAQ, SFN, YWHAZ, YWHAH

## Human papillomavirus type 52 late protein (gene: L2)
Genes: YWHAG, YWHAE, YWHAB, YWHAQ, SFN, YWHAZ, YWHAH

## Human papillomavirus type 53 major capsid L1 protein (gene: L1)
Genes: YWHAG, YWHAE, YWHAB, YWHAQ, SFN, YWHAZ, YWHAH

## Human papillomavirus type 54 transforming protein (gene: E6)
Genes: SRC, STAT1, BAG3, STAT3, GRB2

## Human papillomavirus type 54 minor capsid protein (gene: L2)
Genes: YWHAG, YWHAE, YWHAB, YWHAQ, SFN, YWHAZ, YWHAH

## Human papillomavirus type 57 E4
Genes: YWHAG, YWHAE, YWHAB, YWHAQ, SFN, YWHAZ, YWHAH

## Human papillomavirus type 57 E7
Genes: RB1, RBL1, RBL2, VARS1, SUMO2, ADRB2, HLA-DMA, MCM2

## Human papillomavirus type 57c E4 (gene: E4)
Genes: YWHAG, YWHAE, YWHAB, YWHAQ, SFN, YWHAZ, YWHAH

## Human papillomavirus type 57c E7 (gene: E7)
Genes: RB1, RBL1, RBL2, VARS1, ADRB2, HLA-DMA, MCM2

## Human papillomavirus type 6 E6 (gene: E6)
Genes: SRC, STAT1, BAG3, STAT3, GRB2

## Human papillomavirus type 60 major capsid protein L1 (gene: L1)
Genes: YWHAG, YWHAE, YWHAB, YWHAQ, SFN, YWHAZ, YWHAH

## Human papillomavirus type 60 minor capsid protein L2 (gene: L2)
Genes: YWHAG, YWHAE, YWHAB, YWHAQ, SFN, YWHAZ, YWHAH

## Mupapillomavirus 1 minor capsid protein L2 (gene: L2)
Genes: YWHAG, YWHAE, YWHAB, YWHAQ, SFN, YWHAZ, YWHAH

## Human papillomavirus type 62 putative transforming protein E7 (gene: E7)
Genes: RB1, RBL1, RBL2, CCNB1, VARS1, SUMO2, ADRB2, ESR1

## Human papillomavirus type 62 putative major capsid protein L1 (gene: L1)
Genes: YWHAG, YWHAE, YWHAB, YWHAQ, SFN, YWHAZ, YWHAH

## Human papillomavirus type 67 L2
Genes: YWHAG, YWHAE, YWHAB, YWHAQ, SFN, YWHAZ, YWHAH

## Human papillomavirus type 68 E4 (gene: E4)
Genes: YWHAG, YWHAE, YWHAB, YWHAQ, SFN, YWHAZ, YWHAH


Collection: Virus-Host PPI P-HIPSTer 2020
